GO term: calcium/calmodulin-dependent protein kinase activity
Species: Canis lupus familiaris
Database: Gene Ontology annotations
Description: Calmodulin-dependent catalysis of the reactions: ATP + a protein serine = ADP + protein serine phosphate; and ATP + a protein threonine = ADP + protein threonine phosphate. This activity require the presence of calcium-bound calmodulin.
Identifier: GO:0004683
Synonyms: Ca2+/CaM-dependent kinase activity; calcium- and calmodulin-dependent protein kinase activity; calmodulin regulated protein kinase activity; calmodulin-dependent protein kinase activity
Parent terms: is a protein serine/threonine kinase activity
Child terms with annotated genes: elongation factor-2 kinase activity (1); phosphorylase kinase activity (2)
Aspect: molecular function
Evidence codes: IBA biological aspect of ancestor; IEA electronic annotation

Genes annotated directly (4):
- CAMKK2 (calcium/calmodulin dependent protein kinase kinase 2): enables, IEA
- PNCK (pregnancy up-regulated nonubiquitous CaM kinase): enables, IEA
- CAMK4 (calcium/calmodulin dependent protein kinase IV): enables, IBA; IEA
- CAMKK1 (calcium/calmodulin dependent protein kinase kinase 1): enables, IEA

Genes annotated directly: enables, IBA (4):
- MAPKAPK5 (MAPK activated protein kinase 5)
- MAPKAPK2 (MAPK activated protein kinase 2)
- MAPKAPK3 (MAPK activated protein kinase 3)
- MKNK2 (MAPK interacting serine/threonine kinase 2)

Genes annotated directly: enables, IEA; IBA (7):
- CAMK2A (calcium/calmodulin dependent protein kinase II alpha)
- CAMK1 (calcium/calmodulin dependent protein kinase I)
- CAMK2G (calcium/calmodulin dependent protein kinase II gamma)
- CAMK2D (calcium/calmodulin dependent protein kinase II delta)
- CAMK2B (calcium/calmodulin dependent protein kinase II beta)
- CAMK1G (calcium/calmodulin dependent protein kinase IG)
- CAMK1D (calcium/calmodulin dependent protein kinase ID)

Further genes annotated to more specific terms (3):
PHKG1, PHKG2, EEF2K
